Gene set: TCM62
Species: Saccharomyces cerevisiae
Database: YeastEnrichr library GO Biological Process 2018
Set type: genes annotated to a Gene Ontology biological process

Genes (30):
- ARP4 (Arp4p)
- SOM1 (Som1p)
- KCC4 (serine/threonine protein kinase)
- SGT1 (co-chaperone SGT1)
- VPS38 (Vps38p)
- YPT1 (Rab family GTPase YPT1)
- HSP10 (Hsp10p)
- CIN4 (Arf family GTPase CIN4)
- RPN10 (proteasome regulatory particle base subunit RPN10)
- HSC82 (Hsp90 family chaperone HSC82)
- RBS1 (Rbs1p)
- YOP1 (Yop1p)
- RPN2 (proteasome regulatory particle base subunit RPN2)
- SCM3 (Scm3p)
- MDM35 (Mdm35p)
- USO1 (Uso1p)
- ECM29 (Ecm29p)
- BUD27 (prefoldin-like protein)
- UMP1 (Ump1p)
- NOB1 (rRNA-binding endoribonuclease)
- CIN2 (GTPase-activating protein CIN2)
- CIN1 (Cin1p)
- MTW1 (MIND complex subunit MTW1)
- RPN9 (proteasome regulatory particle lid subunit RPN9)
- PAC10 (tubulin-binding prefolding complex subunit PAC10)
- CHL4 (Chl4p)
- ELM1 (serine/threonine protein kinase ELM1)
- ASR1 (ubiquitin-protein ligase ASR1)
- CEP3 (Cep3p)
- TOM20 (TOM complex receptor protein TOM20)
